trimethylamine monooxygenase activity
Bos taurus, Gene Ontology annotations

Catalysis of the reaction: N,N,N-trimethylamine + NADPH + H+ + O2 = N,N,N-trimethylamine N-oxide + NADP+ + H2O.

Identifier: GO:0034899
Parent terms: is a oxidoreductase activity, acting on paired donors, with incorporation or reduction of molecular oxygen, NAD(P)H as one donor, and incorporation of one atom of oxygen
Aspect: molecular function
Evidence codes: IEA electronic annotation; ISS sequence or structural similarity

Genes annotated directly (3):
- FMO1 (flavin containing dimethylaniline monoxygenase 1): enables, IEA
- FMO3 (flavin containing dimethylaniline monoxygenase 3): enables, IEA; ISS
- LOC100140223 (flavin-containing monooxygenase 5-like): enables, IEA
